Organism: Homo sapiens
Source: Enrichr library ARCHS4 TFs Coexp
Set type: genes whose expression correlates most with the named gene across public RNA-seq samples
Resource: http://amp.pharm.mssm.edu/archs4

Genes (299):
C22orf39, MTND5P26, YEATS4, MRPL50, ACRV1, TMCO1, AKTIP, DRD5, SKIC8, RP11-208G20.2, SLCO1C1, GPR141, MRPS6, FUNDC2, NAB2, CALHM1, MINAR1, JRK, MTCO3P11, PMS2P4, COX5A, REV3L, RPS6P2, PAX2, ARHGAP39,
OR7E22P, RP11-798G7.4, RTEL1P1, RETREG1, DRD4, EBAG9, SCML1, FNTA, AC107081.1, DPY19L2P3, RPS7P14, CFL2, NME7, TEDDM1, POTEE, CERS5, DUX4L19, FAM43A, ANKRD7, MYF5, ZNF702P, AGRN, HOXB6, CCNB1IP1, PRRC2B,
NTF3, CDH20, HOXD3, ZBTB9, AC009336.19, MEOX2, RP11-157L3.11, SMC1B, MARCHF4, CHMP5, NUP93, ULK4P3, PLEKHG1, RGPD4, SLC22A2, HM190170.1, ACSM5, ZNF626, BPHL, HOXD10, NME1-NME2, HOXC10, MGAT5B, OR8B5P, HNRNPA3P3,
SASS6, MTRNR2L4, TACO1, XAGE5, HDX, LETM2, PPME1, RP11-345J4.5, GBA1, ZNF273, BBIP1, AP000654.5, MPV17, DEPDC5, NOTCH2NLA, BUD13, RAD17, LRRN2, FAM86B1, HMGN1P37, RP11-341D18.6, SEPTIN7P6, EPHA3, ZNF92, MTRNR2L10,
BARX2, NUPR2, GTF2H4, NTN1, KNOP1P4, RPL21P106, KLHL32, RPL7P38, C5orf24, CRHR2, NAE1, RHPN2, FTH1P1, SUCLA2P1, IGLON5, NOTCH3, SNRPEP6, TIMMDC1, RPL7P58, LYRM1, PSPHP1, DPY19L2P1, SPTY2D1, SNX18P9, RP1-89D4.1,
TEX14, AKT2, CTD-2235C13.1, SUB1, RAB36, PDZRN4, SLC14A2, NRARP, RPL30P2, ZNF280D, SALL1, ACP2, ATG7, SLC38A9, NEFL, HSPA4L, THAP6, DUSP19, APOOP5, SUCLG2P4, FUNDC1, RPL7P49, HOXB8, HOXD11, NELL2,
KRT18P23, SGMS1, ZNF517, ZNF142, GAB1, COMMD9, SENP8, CTD-2124B8.2, RP11-193H5.2, KRT10-AS1, TBC1D3P5, HOXD9, RPS27L, DUS2, SETBP1, TCEAL7, GCSH, CCDC62, PPWD1, CTC-281F24.2, MCUR1, PCYT1B, ISG20L2, RP11-51O6.1, EML5,
HOXC13, TRIB2, CACNA2D4, MED31, MTND4LP1, ZNF491, UNC50, CDO1, TMEM179B, PCP4, VPS25, RP11-210N13.1, PRMT1P1, SPSB4, SCRG1, GABBR2, PCBD1, GLCCI1, RPL7P37, AC073465.3, CEMP1, OR7A17, CTD-3105H18.4, COMMD8, PFDN6,
COX4I1P2, RP5-1052I5.2, FABP7, RP11-65N13.6, ALG8, JAGN1, PDCD5P1, GBA1LP, RAB11FIP1P1, AL353662.1, ATP23, DPM1, TSGA10, HOXC6, SAMD4B, ANKK1, AC025750.7, RP11-40H20.5, RP11-995C19.2, PARK7, RARB, MRPL55, LCAT, F13B, C6orf52,
RP11-74C1.2, RNF2, RP11-203I2.2, NTRK3, RAB5A, RP11-1021N1.1, RP13-1032I1.10, RSPRY1, WNT9B, LRRC53, CTD-2012J19.2, BZW2, DCTN6, CHST14, ELOBP1, SLC2A14, PDCD5P2, SPARCL1, CA14, DCLRE1CP1, CC2D2A, C16orf46, TERB2, SUMO2P6, AC009237.8,
URI1, RPL19P20, B3GLCT, BCL2L2-PABPN1, CPNE8, HSPE1P27, PPIA, SEPTIN7, C10orf90, PRORY, HOXC11, AC009977.1, DRD5P2, GS1-466O4.2, LDHAL6A, TRAK1, MAPKBP1, CRB1, MEGF10, CRADD, PTH2R, GLO1, AC018463.5, ZNF260, HOXD4,
RP11-1259L22.2, MRPS22, MYADML, AL355480.3, TMPRSS13, AC007347.1, ZNF76, C9orf50, TMEM239, HOXC4, EPC2, NUDT11, PPIAP31, MESP2, SCP2, SLC39A7, AC019097.7, GVQW1, UQCC4, NXT1, RP4-654H19.2, TMEM80, SMIM21, FAM177A1

Gene set: HOXC12 human tf ARCHS4 coexpression
